Organism: Homo sapiens
Source: Harmonizome dataset DisGeNET Gene-Phenotype Associations
Set type: phenotype
Association: gene-phenotype associations curated from genetic association studies
Measurement: genetic association by data aggregation from genome-wide association and other genetic association studies

Genes (11):
- AUTS2 (activator of transcription and developmental regulator AUTS2)
- HERC2 (HECT and RLD domain containing E3 ubiquitin protein ligase 2)
- KANSL1 (KAT8 regulatory NSL complex subunit 1)
- MAGEL2 (MAGE family member L2)
- MKRN3 (makorin ring finger protein 3)
- NDN (necdin, MAGE family member)
- NPAP1 (nuclear pore associated protein 1)
- SMS (spermine synthase)
- SNRPN (small nuclear ribonucleoprotein polypeptide N)
- UBE3B (ubiquitin protein ligase E3B)
- VPS13B (vacuolar protein sorting 13 homolog B)

Gene list: Narrow Palm
For children from birth to 4 years of age, the palm width is more than 2 SD below the mean; for children from 4 to 16 years of age the palm width is below the 5th centile; or, the width of the palm appears disproportionately narrow for its length. (Human Phenotype Ontology, HP_0004283)
Link: https://www.disgenet.org/browser/0/1/0/C1857632
